cell redox homeostasis
Saccharomyces cerevisiae S288C, Gene Ontology annotations

Any process that maintains the redox environment of a cell or compartment within a cell.

Identifier: GO:0045454
Parent terms: is a cellular homeostasis
Aspect: biological process
Evidence codes: IBA biological aspect of ancestor; IDA direct assay; IEA electronic annotation; IGI genetic interaction; IMP mutant phenotype

Genes annotated directly (24):
- AHP1 (thioredoxin peroxidase AHP1): involved in, IDA PMID:10681558; IMP PMID:10681558; IBA
- AIM32 (Aim32p): acts upstream of or within, IMP PMID:34461091
- APD1 (Apd1p): involved in, IDA PMID:25600293
- COX11 (Cox11p): involved in, IMP PMID:34919594
- DOT5 (thioredoxin peroxidase DOT5): involved in, IDA PMID:10681558; IMP PMID:10681558; IBA
- ECM19 (Ecm19p): involved in, IGI with CTA1, TSA2 PMID:41269904
- FMP40 (Fmp40p): involved in, IDA PMID:30270044
- GLR1 (glutathione-disulfide reductase GLR1): involved in, IMP PMID:23242256; IEA; IBA
- MRPL51 (mitochondrial 54S ribosomal protein mL43 MRPL51): involved in, IMP PMID:31374566
- OPT2 (Opt2p): involved in, IMP PMID:25130273
- POR1 (porin POR1): involved in, IMP PMID:18768136; IEA
- POR2 (putative porin POR2): involved in, IMP PMID:18768136; IEA
- PRX1 (thioredoxin peroxidase PRX1): involved in, IDA PMID:10681558; IMP PMID:10681558; IBA
- SCO1 (Cu-binding protein SCO1): involved in, IGI with SOD1 PMID:30593977; IEA
- SCO2 (putative thioredoxin peroxidase SCO2): involved in, IGI with SOD1 PMID:30593977; IEA
- SEN1 (DNA/RNA helicase SEN1): involved in, IMP PMID:27718307
- TRR1 (thioredoxin-disulfide reductase TRR1): involved in, IDA PMID:9571241; IMP PMID:9571241; IBA
- TRR2 (thioredoxin-disulfide reductase TRR2): involved in, IBA
- TRX1 (thioredoxin TRX1): involved in, IGI with TRX2 PMID:22561702; IBA; IEA
- TRX2 (thioredoxin TRX2): involved in, IGI with TRX1 PMID:22561702; IBA; IEA
- TRX3 (Trx3p): involved in, IBA
- TSA1 (thioredoxin peroxidase TSA1): involved in, IMP PMID:15163410; IDA PMID:8344960; IMP PMID:8344960; IMP PMID:9799566; 2 more
- TSA2 (thioredoxin peroxidase TSA2): involved in, IDA PMID:10681558; IMP PMID:10681558; IBA; IEA
- YCF1 (ATP-binding cassette glutathione S-conjugate transporter YCF1): involved in, IMP PMID:23242256
